Organism: Homo sapiens
Source: DGIdb

Targets (21):
- ABCC1 (ATP binding cassette subfamily C member 1 (ABCC1 blood group)): PharmGKB
- ABCC9 (ATP binding cassette subfamily C member 9): PharmGKB
- ALOX5 (arachidonate 5-lipoxygenase): PharmGKB
- CA10 (carbonic anhydrase 10 (inactive)): PharmGKB
- CYP1A2 (cytochrome P450 family 1 subfamily A member 2): DTC
- CYP2C19 (cytochrome P450 family 2 subfamily C member 19): DTC
- CYP2C8 (cytochrome P450 family 2 subfamily C member 8): PharmGKB
- CYP2C9 (cytochrome P450 family 2 subfamily C member 9): DTC
- CYP2D6 (cytochrome P450 family 2 subfamily D member 6 (gene/pseudogene)): DTC
- CYP3A4 (cytochrome P450 family 3 subfamily A member 4): DTC
- CYP3A5 (cytochrome P450 family 3 subfamily A member 5): PharmGKB
- CYSLTR1 (cysteinyl leukotriene receptor 1): inhibitor; ChEMBL, GuideToPharmacology, PharmGKB, TEND, TTD, TdgClinicalTrial
- GALNT17 (polypeptide N-acetylgalactosaminyltransferase 17): PharmGKB
- KDM4A (lysine demethylase 4A): DTC
- LTA4H (leukotriene A4 hydrolase): PharmGKB
- LTC4S (leukotriene C4 synthase): PharmGKB
- MLLT3 (MLLT3 super elongation complex subunit): PharmGKB
- POLH (DNA polymerase eta): DTC
- POLI (DNA polymerase iota): DTC
- POLK (DNA polymerase kappa): DTC
- UGT1A3 (UDP glucuronosyltransferase family 1 member A3): PharmGKB

Compound: MONTELUKAST SODIUM
